Organism: Bos taurus
Source: Gene Ontology annotations
Aspect: biological process
Evidence codes: IBA biological aspect of ancestor; IEA electronic annotation; ISS sequence or structural similarity

Genes annotated directly (2):
- NUDT3 (nudix hydrolase 3): involved in, ISS; IBA; IEA
- NUDT10 (nudix (nucleoside diphosphate linked moiety X)-type motif 10): involved in, IBA

GO term: diadenosine hexaphosphate catabolic process
The chemical reactions and pathways resulting in the breakdown of diadenosine hexaphosphate.
Identifier: GO:1901909
Synonyms: diadenosine hexaphosphate catabolism; diadenosyl hexaphosphate breakdown; diadenosyl hexaphosphate catabolic process; diadenosyl hexaphosphate catabolism; diadenosyl hexaphosphate degradation
Parent terms: is a diadenosine polyphosphate catabolic process
